Organism: Homo sapiens
Source: Enrichr library Orphanet Augmented 2021
Set type: genes associated with a disease
Resource: http://www.orphadata.org/

Genes (101):
- HSPG2 (heparan sulfate proteoglycan 2)
- CHST3 (carbohydrate sulfotransferase 3)
- UNC13B (unc-13 homolog B)
- PLXNA1 (plexin A1)
- NR2F2 (nuclear receptor subfamily 2 group F member 2)
- AGRN (agrin)
- TBC1D16 (TBC1 domain family member 16)
- MAGI1 (membrane associated guanylate kinase, WW and PDZ domain containing 1)
- LRP5 (LDL receptor related protein 5)
- CDC42BPB (CDC42 binding protein kinase beta)
- ENAH (ENAH actin regulator)
- GNA11 (G protein subunit alpha 11)
- PTPN21 (protein tyrosine phosphatase non-receptor type 21)
- GPX8 (glutathione peroxidase 8 (putative))
- SIX5 (SIX homeobox 5)
- CAP2 (cyclase associated actin cytoskeleton regulatory protein 2)
- MTSS2 (MTSS I-BAR domain containing 2)
- CASKIN2 (CASK interacting protein 2)
- MYO1B (myosin IB)
- LAMA5 (laminin subunit alpha 5)
- EPHA2 (EPH receptor A2)
- GLIS2 (GLIS family zinc finger 2)
- PLS3 (plastin 3)
- KIRREL1 (kirre like nephrin family adhesion molecule 1)
- MMP15 (matrix metallopeptidase 15)
- PCGF2 (polycomb group ring finger 2)
- WFS1 (wolframin ER transmembrane glycoprotein)
- TANC1 (tetratricopeptide repeat, ankyrin repeat and coiled-coil containing 1)
- PACSIN3 (protein kinase C and casein kinase substrate in neurons 3)
- TEAD4 (TEA domain transcription factor 4)
- LAMC1 (laminin subunit gamma 1)
- FKBP10 (FKBP prolyl isomerase 10)
- DOCK1 (dedicator of cytokinesis 1)
- NFE2L1 (NFE2 like bZIP transcription factor 1)
- TEAD3 (TEA domain transcription factor 3)
- PTPRU (protein tyrosine phosphatase receptor type U)
- RAI14 (retinoic acid induced 14)
- SEMA3F (semaphorin 3F)
- RHBDF1 (rhomboid 5 homolog 1)
- CTNND1 (catenin delta 1)
- RBFOX2 (RNA binding fox-1 homolog 2)
- PTPRF (protein tyrosine phosphatase receptor type F)
- SCARA3 (scavenger receptor class A member 3)
- LGR4 (leucine rich repeat containing G protein-coupled receptor 4)
- GTF2IRD1 (GTF2I repeat domain containing 1)
- PTGFRN (prostaglandin F2 receptor inhibitor)
- DDAH1 (dimethylarginine dimethylaminohydrolase 1)
- MYO1C (myosin IC)
- YAP1 (Yes1 associated transcriptional regulator)
- ARHGEF17 (Rho guanine nucleotide exchange factor 17)
- NHSL3 (NHS like 3)
- GNG12 (G protein subunit gamma 12)
- FKBP9 (FKBP prolyl isomerase 9)
- ANTXR1 (ANTXR cell adhesion molecule 1)
- BCAR1 (BCAR1 scaffold protein, Cas family member)
- LRIG3 (leucine rich repeats and immunoglobulin like domains 3)
- OBSL1 (obscurin like cytoskeletal adaptor 1)
- TEAD2 (TEA domain transcription factor 2)
- ATP2A2 (ATPase sarcoplasmic/endoplasmic reticulum Ca2+ transporting 2)
- AMOTL2 (angiomotin like 2)
- NR2F6 (nuclear receptor subfamily 2 group F member 6)
- S100A16 (S100 calcium binding protein A16)
- HDLBP (high density lipoprotein binding protein)
- SNX7 (sorting nexin 7)
- NCKAP1 (NCK associated protein 1)
- PARVA (parvin alpha)
- CHPF (chondroitin polymerizing factor)
- LAMB1 (laminin subunit beta 1)
- GPC1 (glypican 1)
- KIF1C (kinesin family member 1C)
- CCND1 (cyclin D1)
- ARHGAP39 (Rho GTPase activating protein 39)
- LAMB2 (laminin subunit beta 2)
- TEAD1 (TEA domain transcription factor 1)
- SYDE1 (synapse defective Rho GTPase activating protein 1)
- EPB41L1 (erythrocyte membrane protein band 4.1 like 1)
- TJP1 (tight junction protein 1)
- CNOT12 (CCR4-NOT transcription complex subunit 12)
- DAG1 (dystroglycan 1)
- MID1 (midline 1)
- ERBB2 (erb-b2 receptor tyrosine kinase 2)
- FAT1 (FAT atypical cadherin 1)
- DAB2IP (DAB2 interacting protein)
- DLG5 (discs large MAGUK scaffold protein 5)
- CEP170B (centrosomal protein 170B)
- ADCY6 (adenylate cyclase 6)
- CD276 (CD276 molecule)
- PPIC (peptidylprolyl isomerase C)
- SH3BP4 (SH3 domain binding protein 4)
- MAP4 (microtubule associated protein 4)
- B4GALT2 (beta-1,4-galactosyltransferase 2)
- PLXNB1 (plexin B1)
- AJUBA (ajuba LIM protein)
- SEZ6L2 (seizure related 6 homolog like 2)
- DDR1 (discoidin domain receptor tyrosine kinase 1)
- SH3D19 (SH3 domain containing 19)
- RTKN (rhotekin)
- CCN1 (cellular communication network factor 1)
- CTTN (cortactin)
- EGFR (epidermal growth factor receptor)
- CDR2L (cerebellar degeneration related protein 2 like)

Gene list: Muscle-eye-brain disease with bilateral multicystic leucodystrophy ORPHA:370997
